oxidoreductase activity, acting on a sulfur group of donors, NAD(P) as acceptor
Pseudomonas aeruginosa PAO1, Gene Ontology annotations

Catalysis of an oxidation-reduction (redox) reaction in which a sulfur-containing group acts as a hydrogen or electron donor and reduces NAD or NADP.

Identifier: GO:0016668
Synonyms: oxidoreductase activity, acting on NADH or NADPH, disulfide as acceptor; oxidoreductase activity, acting on NADH or NADPH, disulphide as acceptor; oxidoreductase activity, acting on sulphur group of donors, NAD or NADP as acceptor
Parent terms: is a oxidoreductase activity, acting on a sulfur group of donors
Child terms with annotated genes: dihydrolipoyl dehydrogenase (NADH) activity (4); glutathione-disulfide reductase (NADPH) activity (1); protein-disulfide reductase [NAD(P)H] activity (7)
Aspect: molecular function
Evidence codes: IEA electronic annotation

Genes annotated directly: enables, IEA (5):
ahpF, gor, lpd3, lpdG, lpdV

Further genes annotated to more specific terms (6):
dipZ, PA2478, PA4170, sth, trxB1, trxB2
